ribose phosphate diphosphokinase activity
Canis lupus familiaris, Gene Ontology annotations

Catalysis of the reaction: D-ribose 5-phosphate + ATP = 5-phospho-alpha-D-ribose 1-diphosphate + AMP + 2 H+.

Identifier: GO:0004749
Synonyms: ribose-phosphate pyrophosphokinase activity
Parent terms: is a diphosphotransferase activity
Aspect: molecular function
Evidence codes: IBA biological aspect of ancestor; IEA electronic annotation

Genes annotated directly (2):
- PRPSAP1 (phosphoribosyl pyrophosphate synthetase associated protein 1): enables, IEA
- PRPSAP2 (phosphoribosyl pyrophosphate synthetase associated protein 2): enables, IEA

Genes annotated directly: enables, IEA; IBA (4):
A0A8I3NS85 PRPS1 PRPS1L1 PRPS2
